GASTROINTESTINAL STROMAL TUMOR
Homo sapiens, Enrichr library ClinVar 2025

Set type: genes associated with a disease
Resource: https://www.ncbi.nlm.nih.gov/clinvar/

Genes (12):
- PROC (protein C, inactivator of coagulation factors Va and VIIIa)
- SDHB (succinate dehydrogenase complex iron sulfur subunit B)
- MTHFR (methylenetetrahydrofolate reductase)
- MSH3 (mutS homolog 3)
- PDGFRA (platelet derived growth factor receptor alpha)
- MTRR (5-methyltetrahydrofolate-homocysteine methyltransferase reductase)
- KIT (KIT proto-oncogene, receptor tyrosine kinase)
- MPZ (myelin protein zero)
- SDHC (succinate dehydrogenase complex subunit C)
- SLC19A1 (solute carrier family 19 member 1)
- MTR (5-methyltetrahydrofolate-homocysteine methyltransferase)
- SDHA (succinate dehydrogenase complex flavoprotein subunit A)
